Transcription factor: ZNF654 (zinc finger protein 654)
Species: Homo sapiens
Database: ChEA3 tissue library, lymphatic
Content: genes co-expressed with the factor in samples of this tissue

Co-expressed genes (300):
USP37, DYM, UBR2, FBXO38, TRAPPC11, UBR1, TPP2, XRN1, ECD, NCBP1, SCAPER, KLHL28, ZNF227, MYNN, SPICE1, MED23, TDP1, PDS5B, NEMP2, USP47, ZNF45, PHIP, AC013264.1, MMS22L, PARP11,
HELZ, ARHGEF6, EMSY, SUPT20H, HCFC2, AC096949.1, SHPRH, GIT2, ATAD2B, EXOC8, N4BP2, ANKRD27, RLF, RAB8B, TBCK, VCPIP1, VPS50, TDRKH, EYA3, ZNF292, ZNF236, RBM41, MSH3, PTPN4, UBA6,
TADA1, C5orf58, REV3L, FAM169A, KAT7, ABHD13, TRPM7, ZBTB11, SP4, MSANTD4, NCOA2, EXOC2, CRACR2A, GPR174, STK26, HACE1, USP38, AQR, PIBF1, MIER1, LDHAL6CP, MIS18BP1, SGMS1, INTS4, ZNF407,
TOGARAM1, BMAL1, RTTN, ZKSCAN8, LDAH, STAMBP, ZNF420, ZNF451, BBS9, MBNL1, ZNF615, AC008072.1, MTBP, OXNAD1, COG2, G2E3, SLC25A40, FUBP1, TTF2, ZNF460, KDM5B, ZSCAN25, SENP1, RBL1, POFUT3,
TAF2, NPAT, MTMR8, CBLL1, METTL4, CPSF2, RNF34, G3BP1, RP11-526D8.11, MKLN1, CCDC91, CMTR2, TRAPPC8, HEATR5B, MED17, SCYL2, MLH1, SAMTOR, TBC1D31, MAPRE2, MAT2B, SLC10A7, CNOT9, TMEM106B, SLC35D1,
RFX3, ATF7IP, ZNF81, CCDC7, TRAF6, SACM1L, VTI1A, HDAC8, C11orf65, SUCLG2P4, RSBN1, AC092881.1, HIF1AN, CEP78, CEP43, CSTPP1, CPSF6, CD96, SMYD3, ZNF100, PTPN22, STAG1, TCEANC, RP11-295B17.6, RSPRY1,
POMK, SLFN12L, FYTTD1, POLH, COG6, FANCB, UBXN4, KIAA0825, DDHD1, TOR1AIP1, TRGV7, LIN9, GMCL1, NEMF, CENPC, ZNF143, C3orf49, ARID2, RNFT1, ZCCHC4, ATE1, RAPGEF6, BCLAF1, ZNF121, KIF2A,
TECRL, METTL25, RAP1GDS1, MON2, POC1B, FIP1L1, TES, EMBP1, SLF1, TXK, ELP1, MTND4P14, CKAP2, QNG1, CPLANE1, ZNF501, SAP130, CHD9, PRORP, WFDC11, IL2RG, DPP8, LATS1, ZNF484, POLD3,
RP11-449H3.3, SIKE1, USP45, TOMM20P2, RIMOC1, ZBED6, TGDS, SPRTN, HBS1L, ZNF222, CEP135, VPS33A, TTLL5, P2RX4, THOC2, STK17B, BCAS2P2, FAM120B, MAML1, GAB3, FRS2, SLF2, KLF12, METAP1, KDM4C,
AMMECR1, PIK3C3, ASCC3, ZFR, TMEM229B, PHF3, AHI1, LRRTM4, SLC3A1, TRIM21, CENPK, BNIP2, ZNF207, INPP4A, SAXO6, DCLRE1C, FOXN2, UBXN2B, ZNF852, DDX6, POLR2M, ZMYM5, EIF5A2, HPS3, ZNF346,
SMC5, AKAP9, HUWE1, NME6, NIPAL3, DNAJC16, YWHAZ, ALG11, HACD4, SWT1, CBLB, SMARCAD1, CENPL, KIAA1586, ZNF225, AK3P5, NCOR1, ZKSCAN4, CCP110, ZNF136, RAB11FIP1, KCNIP4, AC000367.1, NAA16, AFG2A,
ARMC8, STAU2, TSPYL4, VWA8, SLC67A2, RP11-402J7.2, ZNF764, HCFC1, ASB7, HTN3, APLF, CEP83, NUP88, DMTF1, CSNK1G3, UEVLD, FSD1L, DCUN1D1, RIF1, SBNO1, SCYL3, PRH1, VPS13B, HUS1, AC107982.4
